cyp7a1
Homo sapiens, Harmonizome dataset GeneRIF Biological Term Annotations

Set type: biological term
Association: gene-biological term associations from literature-supported statements describing functions of genes
Measurement: association by literature curation

Genes (29):
- ABCB1 (ATP binding cassette subfamily B member 1)
- APOA1 (apolipoprotein A1)
- APOB (apolipoprotein B)
- APOE (apolipoprotein E)
- CETP (cholesteryl ester transfer protein)
- CYP27A1 (cytochrome P450 family 27 subfamily A member 1)
- CYP7A1 (cytochrome P450 family 7 subfamily A member 1)
- CYP7B1 (cytochrome P450 family 7 subfamily B member 1)
- CYP8B1 (cytochrome P450 family 8 subfamily B member 1)
- FGF19 (fibroblast growth factor 19)
- FGF7 (fibroblast growth factor 7)
- FOXO1 (forkhead box O1)
- HMGCR (3-hydroxy-3-methylglutaryl-CoA reductase)
- HNF4A (hepatocyte nuclear factor 4 alpha)
- KDM1A (lysine demethylase 1A)
- MIR122 (microRNA 122)
- MIR422A (microRNA 422a)
- NR0B2 (nuclear receptor subfamily 0 group B member 2)
- NR1H3 (nuclear receptor subfamily 1 group H member 3)
- NR1H4 (nuclear receptor subfamily 1 group H member 4)
- NR2F2 (nuclear receptor subfamily 2 group F member 2)
- NR5A2 (nuclear receptor subfamily 5 group A member 2)
- PPARGC1A (PPARG coactivator 1 alpha)
- PROX1 (prospero homeobox 1)
- SIN3A (SIN3 transcription regulator family member A)
- SLCO1B1 (solute carrier organic anion transporter family member 1B1)
- SMAD3 (SMAD family member 3)
- TGFB1 (transforming growth factor beta 1)
- VDR (vitamin D receptor)
